Transcription factor: ZNF844 (zinc finger protein 844)
Species: Homo sapiens
Database: ChEA3 tissue library, pancreas
Content: genes co-expressed with the factor in samples of this tissue

Co-expressed genes (300):
CLN5, ABCC9, MCF2L2, PUS7L, CTD-2554C21.2, ZNF562, TOR1AIP2, NAPG, FGGY, FTO, PDE12, ASB4, PLCG2, SMAD2, FAM47E, STK33, KANSL1L, GOSR1, ZNF470, RIMS2, PPIP5K2, TTC7B, UNC80, ALG11, EIF4A2,
FEM1A, TMEM192, DNM1P51, MTO1, GLIPR1L2, TCTN1, SLC33A1, GSTO2, MGAT4C, SCIN, REXO1L1P, ZNF426, PPM1K, CYB5R4, KIR3DX1, WDPCP, DNAL1, LINC02898, XKR4, ZNF549, CFAP69, KLHL33, CCDC30, KCNB1, ZNF788P,
NEGR1, ZNF557, RP11-823P9.3, ACSM2A, PATE2, RP5-1000K24.2, CFAP92, SYNPO2L, CSPG4P12, KIF6, FYB2, HTR3D, RP11-124L9.2, ZNF483, KIN, PALS2, DNAJB8, ST8SIA1, MAPK9, ARL10, DMRTB1, LPO, PCDHA4, ZNF19, KYNU,
CCDC125, ZNF765, ST8SIA5, CKBP1, HTRA4, PLEKHD1, DDHD1, CCDC27, CDKL5, RP11-19P22.7, MED9, AACS, AP4S1, TOGARAM2, ZNF439, RP11-10O17.1, LELP1, SLC7A15P, LRRTM4, CYB5R5, SHC4, ZNF445, ADAM6, RP11-775L16.1, RGR,
CTCFL, SACK1A, C12orf60, PXMP4, AC008132.13, WDR89, RP11-74K11.1, CCDC122, HLA-DQA1, COX18, KCNV1, GARRE1, RILPL2, NRXN1, C4BPB, AC009299.4, CYP4F8, SPATA31D4, APOL4, MAGI2, ASB3, RP11-74M13.4, RP11-554D14.1, PTCH2, RNFT2,
TPH2, UGGT2, NPAP1P4, KIAA2012, DUX4L33, ZNF506, GAPDHP53, DNM1P34, INO80C, ZBTB8B, CLN8, AL023806.1, TEX9, OR11A1, RP11-586D19.1, CA5A, KLRD1, DNAAF4, HNRNPA1P54, CHP2, RP11-307A17.2, FCGR2A, FAM221A, DNAJC10, PRR30,
CAPS2, SUCLG2P4, AQP7, ERVW-1, OLA1P3, MYO15A, ZNF264, ZC3H11D, WDR31, ZNF543, NTRK3, POTEC, FREM3, EFCAB12, SLC14A2, SLC22A12, H4C16, CLASP2, CECR7, SIAH1, ZNF791, PCSK5, DYNAP, NOBOX, SPEF2,
HELB, SMG1P7, RPS6KL1, ARL17A, ALOX12P2, LINC00680, SLC2A5, S1PR3, ZNF347, SRD5A1, FAM90A12, TCAF2, TMEM107, RP11-285M22.2, KIR3DL3, BX004987.1, ANKLE1, HYDIN, FER1L5, SPATA31A7, MOXD2P, PARP15, KLF8, MTRFR, AKR1B15,
CSKMT, FGF13, GADL1, ZNF667, KCNE1, RP11-395L14.13, CSHL1, RP5-1063M23.3, C4orf36, C12orf76, KRT71, TAF1D, MYT1L, GNRHR2, NPAP1P6, RP11-505K1.1, SSBP2, C4orf50, LILRB5, ACOT11, ANKRD20A19P, PPP1R9A, ROCK1P1, LECT2, ARHGEF9,
FKRP, SFT2D2, ULK4, SLC25A16, PRDM7, PATE4, TTC34, B4GALNT2, FRK, SPATA31D5P, FLYWCH1P1, ZNF519, ALG9, ZNF670-ZNF695, ASB10, LRTM2, PPEF2, SLC24A4, GARIN3, L2HGDH, DUX4L46, OTUD7A, SCRN3, FAM135B, CRYBB2P1,
UTS2B, ACBD7, POU2AF1, ADH4, RPS6KA5, ZNF793, GTF2IP7, ZBTB37, RIMBP3, TBCK, OPRM1, SAG, ZNF280D, HLA-L, CACNB4, PEG3, ATXN3, SGK3, CNKSR3, GRM6, SPATA31E2P, NRSN1, CDH8, DACT3, MYOD1,
RP11-452D2.2, DNAH11, DUX4L26, FPGT-TNNI3K, IL6RP1, USP17L9P, PINLYP, MTCO1P1, TIGD1, TCP10L3, BIN2P2, GALR1, SERPINA13P, GTF2IRD2, GFOD2, OPN1LW, MS4A4E, DCDC1, SLC27A5, SPPL2C, ACTL7B, OR1I1, RDH16, ANHX, SLC22A25
